Organism: Homo sapiens
Source: Harmonizome dataset GeneSigDB Published Gene Signatures
Set type: PubMedID
Association: gene-PubMedID associations by PubMedID of publication reporting gene signature
Measurement: association by data aggregation

Genes (54):
- ACTB (actin beta)
- BAK1 (BCL2 antagonist/killer 1)
- BCL2 (BCL2 apoptosis regulator)
- BCL3 (BCL3 transcription coactivator)
- BID (BH3 interacting domain death agonist)
- BIRC2 (baculoviral IAP repeat containing 2)
- BIRC3 (baculoviral IAP repeat containing 3)
- BIRC5 (baculoviral IAP repeat containing 5)
- BNIP1 (BCL2 interacting protein 1)
- BNIP2 (BCL2 interacting protein 2)
- BRAF (B-Raf proto-oncogene, serine/threonine kinase)
- CASP2 (caspase 2)
- CASP6 (caspase 6)
- CFLAR (CASP8 and FADD like apoptosis regulator)
- CUL1 (cullin 1)
- CUL4A (cullin 4A)
- CYCS (cytochrome c, somatic)
- DEDD2 (death effector domain containing 2)
- DHPS (deoxyhypusine synthase)
- DIDO1 (death inducer-obliterator 1)
- DLEU2 (deleted in lymphocytic leukemia 2)
- DNAAF4 (dynein axonemal assembly factor 4)
- DUSP22 (dual specificity phosphatase 22)
- FGFR3 (fibroblast growth factor receptor 3)
- FOXO1 (forkhead box O1)
- GADD45A (growth arrest and DNA damage inducible alpha)
- GAS6 (growth arrest specific 6)
- IL6R (interleukin 6 receptor)
- JUN (Jun proto-oncogene, AP-1 transcription factor subunit)
- JUNB (JunB proto-oncogene, AP-1 transcription factor subunit)
- KLF4 (KLF transcription factor 4)
- MAP2K5 (mitogen-activated protein kinase kinase 5)
- MAP3K1 (mitogen-activated protein kinase kinase kinase 1)
- MAPK14 (mitogen-activated protein kinase 14)
- MCL1 (MCL1 apoptosis regulator, BCL2 family member)
- MYC (MYC proto-oncogene, bHLH transcription factor)
- MYCBP (MYC binding protein)
- NFKB2 (nuclear factor kappa B subunit 2)
- NFKBIA (NFKB inhibitor alpha)
- NRAS (NRAS proto-oncogene, GTPase)
- PDCD5 (programmed cell death 5)
- PIK3C2A (phosphatidylinositol-4-phosphate 3-kinase catalytic subunit type 2 alpha)
- REL (REL proto-oncogene, NF-kB subunit)
- RELB (RELB proto-oncogene, NF-kB subunit)
- RRAS (RAS related)
- RRAS2 (RAS related 2)
- SKP2 (S-phase kinase associated protein 2)
- STK17A (serine/threonine kinase 17a)
- STK3 (serine/threonine kinase 3)
- TGFB1 (transforming growth factor beta 1)
- TGFBR2 (transforming growth factor beta receptor 2)
- TLR4 (toll like receptor 4)
- TSPAN31 (tetraspanin 31)
- VEGFA (vascular endothelial growth factor A)

Set: 15897243-Table1
Study: PMID:15897243
Link: http://genesigdb.org/genesigdb/signaturedetail.jsp?signatureId=15897243-Table1
